Phenotype: Clinodactyly of the 5th finger (part 1 of 2)
Species: Homo sapiens
Database: Human Phenotype Ontology gene annotations
Description: Clinodactyly refers to a bending or curvature of the fifth finger in the radial direction (i.e., towards the 4th finger).
Identifier: HP:0004209
Synonyms: Bilateral fifth digit clinodactyly; Bilateral fifth finger clinodactyly; Clinodactyly of fifth digit; Clinodactyly of the little finger; Fifth finger clinodactyly; Permanent curving of the pinkie finger
Parent terms: is a Deviation of the 5th finger; is a Finger clinodactyly
Child terms with annotated genes: Fifth finger distal phalanx clinodactyly (28)

Genes with this phenotype in their diseases (420):
- DNA2: Seckel syndrome (ORPHA:808, very frequent)
- CDH11: Teebi hypertelorism syndrome 2 (OMIM:619736, 3/18)
- TWIST1: Saethre-Chotzen syndrome (OMIM:101400); Saethre-Chotzen syndrome (ORPHA:794, very frequent)
- PIEZO2: Gordon syndrome (ORPHA:376, occasional)
- METTL27: Williams syndrome (ORPHA:904, frequent)
- UNC13A: neurodevelopmental disorder with hypotonia, epilepsy, and absent speech (OMIM:621455, 1/1)
- RSPRY1: Progressive spondyloepimetaphyseal dysplasia-short stature-short fourth metatarsals-intellectual disability syndrome (ORPHA:457395, frequent)
- TRRAP: developmental delay with or without dysmorphic facies and autism (OMIM:618454, 4/24)
- SLC9A7: intellectual developmental disorder, X-linked 108 (OMIM:301024, 2/5)
- PLXND1: Moebius syndrome (ORPHA:570, occasional)
- CTCF: CTCF-related neurodevelopmental disorder (ORPHA:363611, frequent)
- HOXA13: hand-foot-genital syndrome (OMIM:140000, 5/5); Hand-foot-genital syndrome (ORPHA:2438, frequent)
- ALG12 (ALG12 alpha-1,6-mannosyltransferase): ALG12-CDG (ORPHA:79324, occasional)
- HMGA2: 12q14 microdeletion syndrome (ORPHA:94063, occasional); Silver-Russell syndrome due to a point mutation (ORPHA:397590, very frequent)
- ATR (ATR checkpoint kinase): Seckel syndrome (ORPHA:808, very frequent); Seckel syndrome 1 (OMIM:210600)
- AMMECR1: midface hypoplasia, hearing impairment, elliptocytosis, and nephrocalcinosis (OMIM:300990)
- GDF5: symphalangism, proximal, 1B (OMIM:615298); brachydactyly type A2 (OMIM:112600); Brachydactyly type A2 (ORPHA:93396, frequent); 4 more
- CKAP2L: Filippi syndrome (ORPHA:3255, very frequent)
- MIA3: odontochondrodysplasia 2 with hearing loss and diabetes (OMIM:619269, 4/4)
- RRAS: Noonan syndrome (ORPHA:648, occasional)
- SHOX: Léri-Weill dyschondrosteosis (ORPHA:240, very frequent)
- PHF21A: intellectual developmental disorder with behavioral abnormalities and craniofacial dysmorphism with or without seizures (OMIM:618725, 4/7)
- RAI1: Smith-Magenis syndrome (ORPHA:819, frequent); Smith-Magenis syndrome (OMIM:182290, 1/2)
- CCNK: intellectual developmental disorder with hypertelorism and distinctive facies (OMIM:618147, 1/4)
- OGT: intellectual developmental disorder, X-linked 106 (OMIM:300997, 3/3)
- TELO2: TELO2-related intellectual disability-neurodevelopmental disorder (ORPHA:488642, occasional)
- CCDC32: cardiofacioneurodevelopmental syndrome (OMIM:619123, 2/2)
- FANCF: Fanconi anemia (ORPHA:84, occasional)
- KCNAB2: 1p36 deletion syndrome (ORPHA:1606, frequent)
- BRCA1: Fanconi anemia (ORPHA:84, occasional)
- GPC3: Simpson-Golabi-Behmel syndrome (ORPHA:373, frequent)
- JKAMP: neurodevelopmental disorder with seizures and impaired intellectual and language development (OMIM:621533, 1/1)
- ALDH1A2: diaphragmatic hernia 4, with cardiovascular defects (OMIM:620025, 1/3)
- KPTN: macrocephaly-developmental delay syndrome (OMIM:615637, 3/9); Macrocephaly-developmental delay syndrome (ORPHA:397612, occasional)
- KIFBP: Goldberg-Shprintzen syndrome (OMIM:609460)
- IRX5: craniofacial dysplasia - osteopenia syndrome (OMIM:611174, 2/5)
- TAF4: intellectual developmental disorder, autosomal dominant 73 (OMIM:620450, 1/1)
- NAA20: intellectual developmental disorder, autosomal recessive 73 (OMIM:619717, 2/5)
- DYM: Dyggve-Melchior-Clausen disease (OMIM:223800, 5/15)
- MYCN: Feingold syndrome type 1 (ORPHA:391641, frequent)
- SIK3: spondyloepimetaphyseal dysplasia, Krakow type (OMIM:618162, 2/2)
- GATA6: tetralogy of fallot (OMIM:187500); Tetralogy of Fallot (ORPHA:3303, very frequent)
- FAAP100: Fanconi anemia complementation group X (OMIM:621258, 2/2); Fanconi anemia (ORPHA:84, occasional)
- VPS13B: Cohen syndrome (ORPHA:193, frequent)
- WDR19: Cranioectodermal dysplasia (ORPHA:1515, occasional)
- IFT140: short-rib thoracic dysplasia 9 with or without polydactyly (OMIM:266920, 1/1)
- KDM4B: intellectual developmental disorder, autosomal dominant 65 (OMIM:619320, 3/9)
- ZC4H2: Wieacker-Wolff syndrome (ORPHA:3454, very frequent)
- UBA2: ACCES syndrome (OMIM:619959, 1/1)
- RNF216: Cerebellar ataxia-hypogonadism syndrome (ORPHA:1173, occasional)
- ZNF292: intellectual developmental disorder, autosomal dominant 64 (OMIM:619188, 1/15)
- PPP2R1A: Houge-Janssens syndrome type 2 (ORPHA:457284, occasional)
- MLXIPL: Williams-Beuren syndrome (OMIM:194050, occasional)
- TRPM3: neurodevelopmental disorder with hypotonia, dysmorphic facies, and skeletal anomalies, with or without seizures (OMIM:620224, 1/7)
- ARID1B: 6q25.2q25.3 microdeletion syndrome (ORPHA:251056, occasional); Coffin-Siris syndrome 1 (OMIM:135900, 2/9)
- SALL1: Townes-Brocks syndrome (ORPHA:857, frequent)
- KICS2: autosomal recessive intellectual developmental disorder 83 (OMIM:621100, 1/1)
- DDX11: Warsaw breakage syndrome (OMIM:613398, 1/1)
- RAF1: Noonan syndrome (ORPHA:648, occasional)
- HIC1: Miller-Dieker syndrome (ORPHA:531, occasional)
- SH3PXD2B: Frank-Ter Haar syndrome (ORPHA:137834, frequent)
- ATG7: spinocerebellar ataxia, autosomal recessive 31 (OMIM:619422, 3/12)
- ORC4: Ear-patella-short stature syndrome (ORPHA:2554, very frequent)
- MECP2: intellectual developmental disorder, X-linked, syndromic, Lubs type (OMIM:300260, 1/7)
- PAICS: PHOSPHORIBOSYLAMINOIMIDAZOLE CARBOXYLASE DEFICIENCY (OMIM:619859, 1/2)
- POLR1A: acrofacial dysostosis Cincinnati type (OMIM:616462, 1/1)
- LMX1B: Nail-patella syndrome (ORPHA:2614, occasional); nail-patella syndrome (OMIM:161200)
- RFC2: Williams syndrome (ORPHA:904, frequent)
- WDR35 (WD repeat domain 35): Cranioectodermal dysplasia (ORPHA:1515, occasional)
- ZFPM2: tetralogy of fallot (OMIM:187500); Tetralogy of Fallot (ORPHA:3303, very frequent)
- CUL4B: X-linked intellectual disability, Cabezas type (ORPHA:85293, very frequent)
- GTF2I: Williams syndrome (ORPHA:904, frequent)
- DACT1: Townes-Brocks syndrome (ORPHA:857, frequent)
- MMP23B: 1p36 deletion syndrome (ORPHA:1606, frequent)
- SMC3: Cornelia de Lange syndrome 3 (OMIM:610759, 11/17); Cornelia de Lange syndrome (ORPHA:199, frequent)
- AMER1: osteopathia striata with cranial sclerosis (OMIM:300373)
- CCNQ: syndactyly-telecanthus-anogenital and renal malformations syndrome (OMIM:300707, 6/6); Syndactyly-telecanthus-anogenital and renal malformations syndrome (ORPHA:140952, very frequent)
- WDR4: Galloway-Mowat syndrome 6 (OMIM:618347, 2/4)
- TOP2B: B-cell immunodeficiency, distal limb anomalies, and urogenital malformations (OMIM:609296, 2/2)
- NKX2-6: Tetralogy of Fallot (ORPHA:3303, very frequent)
- RAD51C: Fanconi anemia (ORPHA:84, occasional)
- EVC: acrofacial dysostosis, Weyers type (OMIM:193530); Acrofacial dysostosis, Weyers type (ORPHA:952, frequent)
- NUP37: microcephaly 24, primary, autosomal recessive (OMIM:618179, 3/3)
- FGFR3: Saethre-Chotzen syndrome (ORPHA:794, very frequent)
- TFAP2B: Char syndrome (OMIM:169100); Char syndrome (ORPHA:46627, frequent)
- ADAMTS15: arthrogryposis, distal, type 12 (OMIM:620545, 5/5)
- SHANK3: Phelan-McDermid syndrome (OMIM:606232, frequent)
- CUL7: 3M syndrome (ORPHA:2616, occasional); 3M syndrome 1 (OMIM:273750)
- TBX4: 17q23.1q23.2 microdeletion syndrome (ORPHA:261279, occasional)
- EIF4H (eukaryotic translation initiation factor 4H): Williams syndrome (ORPHA:904, frequent)
- OFD1: Orofaciodigital syndrome type 1 (ORPHA:2750, frequent)
- FANCL: Fanconi anemia (ORPHA:84, occasional)
- CD96: C syndrome (ORPHA:1308, very frequent)
- SPRED2: Noonan syndrome (ORPHA:648, occasional)
- ORC6: Ear-patella-short stature syndrome (ORPHA:2554, very frequent)
- TRAIP: Seckel syndrome (ORPHA:808, very frequent)
- ZRSR2: orofaciodigital syndrome 21 (OMIM:301132, 2/7)
- ELN: Williams syndrome (ORPHA:904, frequent); Williams-Beuren syndrome (OMIM:194050, occasional)
- BRF1 (BRF1 general transcription factor IIIB subunit): cerebellar-facial-dental syndrome (OMIM:616202, 1/6)
- POLA1: X-linked intellectual disability, Van Esch type (ORPHA:163976, occasional); X-linked intellectual disability, van Esch type (OMIM:301030, 1/9)
- H4C3: Tessadori-van Haaften neurodevelopmental syndrome 1 (OMIM:619758, 1/3)
- KCTD1: scalp-ear-nipple syndrome (OMIM:181270, 3/19)
- CDKN1C: Silver-Russell syndrome due to a point mutation (ORPHA:397590, very frequent)
- ACVR1: fibrodysplasia ossificans progressiva (OMIM:135100)
- AKT1: Proteus syndrome (ORPHA:744, occasional)
- EBF3: Distal deletion 10q syndrome (ORPHA:96148, occasional)
- GTF2IRD2 (GTF2I repeat domain containing 2): Williams syndrome (ORPHA:904, frequent)
- PIGY: hyperphosphatasia with impaired intellectual development syndrome 6 (OMIM:616809, 1/2)
- LMNB2: microcephaly 27, primary, autosomal dominant (OMIM:619180, 2/5)
- CBL: Noonan syndrome (ORPHA:648, occasional)
- HOXA11: Radio-ulnar synostosis-amegakaryocytic thrombocytopenia syndrome (ORPHA:71289, very frequent); radioulnar synostosis with amegakaryocytic thrombocytopenia 1 (OMIM:605432)
- UBR1: Johanson-Blizzard syndrome (OMIM:243800)
- NEXMIF: X-linked intellectual disability, Cantagrel type (OMIM:300912, 1/1)
- MITF: coloboma, osteopetrosis, microphthalmia, macrocephaly, albinism, and deafness (OMIM:617306, 1/2)
- CSNK2A1 (casein kinase 2 alpha 1): Okur-Chung neurodevelopmental syndrome (OMIM:617062, 1/5)
- MBD5 (methyl-CpG binding domain protein 5): intellectual developmental disorder, autosomal dominant 1 (OMIM:156200, 1/2); 2q23.1 microdeletion syndrome (ORPHA:228402, frequent)
- PACS2: developmental and epileptic encephalopathy, 66 (OMIM:618067, 3/14)
- NKX2-5: tetralogy of fallot (OMIM:187500); Tetralogy of Fallot (ORPHA:3303, very frequent)
- ATP6V1B2: DOORS syndrome (ORPHA:79500, frequent)
- PHIP: PHIP-related behavioral problems-intellectual disability-obesity-dysmorphic features syndrome (ORPHA:589905, frequent); PHIP-related behavioral problems-intellectual disability-obesity-dysmorphic features syndrome (OMIM:617991, 1/3)
- MAP1B: periventricular nodular heterotopia 9 (OMIM:618918, 1/1)
- LEMD3: 12q14 microdeletion syndrome (ORPHA:94063, occasional)
- PALB2: Fanconi anemia (ORPHA:84, occasional)
- FGD1: Aarskog-Scott syndrome (ORPHA:915, frequent); Aarskog-Scott syndrome, X-linked (OMIM:305400, 8/11)
- SNRPN: Prader-Willi syndrome due to translocation (ORPHA:177907, occasional)
- EFNB1: Craniofrontonasal dysplasia (ORPHA:1520, frequent); craniofrontonasal syndrome (OMIM:304110)
- ERCC4: Fanconi anemia (ORPHA:84, occasional)
- B3GLCT: Peters plus syndrome (OMIM:261540, 45/49); Peters plus syndrome (ORPHA:709, very frequent)
- ORC1: Meier-Gorlin syndrome 1 (OMIM:224690); Ear-patella-short stature syndrome (ORPHA:2554, very frequent)
- BRAF: Noonan syndrome (ORPHA:648, occasional); cardiofaciocutaneous syndrome 1 (OMIM:115150, 1/1)
- SMARCA2: blepharophimosis-impaired intellectual development syndrome (OMIM:619293, 2/14)
- MASP1: 3MC syndrome 1 (OMIM:257920)
- SOX6: Tolchin-Le Caignec syndrome (OMIM:618971, 1/19)
- KAT6B: Blepharophimosis-intellectual disability syndrome, SBBYS type (ORPHA:3047, frequent)
- ROR2: Autosomal recessive Robinow syndrome (ORPHA:1507, very frequent)
- DVL1: Autosomal dominant Robinow syndrome (ORPHA:3107, frequent)
- EEFSEC: neurodevelopmental disorder with progressive spasticity and brain abnormalities (OMIM:621102, 1/9)
- KDR: Tetralogy of Fallot (ORPHA:3303, very frequent)
- TBX15: pelviscapular dysplasia (OMIM:260660)
- EVC2: acrofacial dysostosis, Weyers type (OMIM:193530); Acrofacial dysostosis, Weyers type (ORPHA:952, frequent)
- MAN1B1: MAN1B1-CDG (ORPHA:397941, very rare); Rafiq syndrome (OMIM:614202, 1/7)
- BCOR: Oculofaciocardiodental syndrome (ORPHA:2712, occasional); Microphthalmia, Lenz type (ORPHA:568, frequent)
- LZTR1 (leucine zipper like post translational regulator 1): Noonan syndrome (ORPHA:648, occasional)
- COL27A1: Steel syndrome (OMIM:615155, 2/2)
- RASA2: Noonan syndrome (ORPHA:648, occasional)
- CHSY1: Temtamy preaxial brachydactyly syndrome (ORPHA:363417, occasional)
- BLM: Bloom syndrome (OMIM:210900)
- PCNT: Seckel syndrome (ORPHA:808, very frequent); microcephalic osteodysplastic primordial dwarfism type II (OMIM:210720); Microcephalic osteodysplastic primordial dwarfism type II (ORPHA:2637, very frequent)
- CEP55: multinucleated neurons-anhydramnios-renal dysplasia-cerebellar hypoplasia-hydranencephaly syndrome (OMIM:236500, 3/3)
- LUZP1: 1p36 deletion syndrome (ORPHA:1606, frequent)
- TRA2B: Ramond-Elliott neurodevelopmental syndrome (OMIM:621421, 2/5)
- IGF1: Growth delay due to insulin-like growth factor type 1 deficiency (ORPHA:73272, frequent); growth delay due to insulin-like growth factor type 1 deficiency (OMIM:608747, 1/1)
- FLNB: spondylocarpotarsal synostosis syndrome (OMIM:272460)
- BPTF: neurodevelopmental disorder with dysmorphic facies and distal limb anomalies (OMIM:617755, 3/10)
- RBBP8: Seckel syndrome 2 (OMIM:606744); Seckel syndrome (ORPHA:808, very frequent)
- UBE2T: Fanconi anemia (ORPHA:84, occasional)
- USP7: Hao-Fountain syndrome due to USP7 mutation (OMIM:616863, 1/7)
- SLC2A10: Arterial tortuosity syndrome (ORPHA:3342, occasional)
- BRIP1: Fanconi anemia (ORPHA:84, occasional)
- GNB2: neurodevelopmental disorder with hypotonia and dysmorphic facies (OMIM:619503, 3/12)
- SKI: 1p36 deletion syndrome (ORPHA:1606, frequent)
- RUNX2: Cleidocranial dysplasia (ORPHA:1452, occasional)
- MAPK1: Distal 22q11.2 microdeletion syndrome (ORPHA:261330, frequent)
- GJA1: Oculodentodigital dysplasia (ORPHA:2710, very frequent)
- SPEN: 1p36 deletion syndrome (ORPHA:1606, frequent)
- PNPLA6: Cerebellar ataxia-hypogonadism syndrome (ORPHA:1173, occasional)
- DHPS: neurodevelopmental disorder with seizures and speech and walking impairment (OMIM:618480, 1/5)
- NXN: Autosomal recessive Robinow syndrome (ORPHA:1507, very frequent)
- RPL10: X-linked intellectual disability-cerebellar hypoplasia-spondylo-epiphyseal dysplasia syndrome (ORPHA:459070, occasional); intellectual developmental disorder, X-linked, syndromic 35 (OMIM:300998, 1/4)
- TRIO: intellectual developmental disorder, autosomal dominant 44, with microcephaly (OMIM:617061, 1/4); Micrognathia-recurrent infections-behavioral abnormalities-mild intellectual disability syndrome (ORPHA:476126, occasional)
- HNRNPH1: neurodevelopmental disorder with craniofacial dysmorphism and skeletal defects (OMIM:620083, 1/1)
- ARID2: Coffin-Siris syndrome 6 (OMIM:617808, 1/1)
- HYAL2: Muggenthaler-Chowdhury-Chioza syndrome (OMIM:621063, 1/1)
- CEP63: Seckel syndrome (ORPHA:808, very frequent)
- FANCB: Fanconi anemia (ORPHA:84, occasional)
- KMT2B: Dystonia 28 (ORPHA:589618, occasional)
- TRIP13: Mosaic variegated aneuploidy syndrome (ORPHA:1052, occasional)
- FGFR2: LADD syndrome 1 (OMIM:149730); Saethre-Chotzen syndrome (OMIM:101400); Saethre-Chotzen syndrome (ORPHA:794, very frequent)
- ZNF462: Weiss-Kruszka Syndrome (ORPHA:502430, occasional); Weiss-Kruszka syndrome (OMIM:618619, 3/24)
- NFIX: Marshall-Smith syndrome (OMIM:602535, 1/2)
- TWIST2: ablepharon macrostomia syndrome (OMIM:200110, 1/10); Barber-Say syndrome (OMIM:209885, 1/12)
- NIPBL: Cornelia de Lange syndrome 1 (OMIM:122470, 23/39); Cornelia de Lange syndrome (ORPHA:199, frequent)
- FLT4: Tetralogy of Fallot (ORPHA:3303, very frequent)
- SATB2: SATB2-associated syndrome due to a pathogenic variant (ORPHA:576283, occasional); SATB2-associated syndrome due to a chromosomal rearrangement (ORPHA:251028, occasional); 2q32q33 deletion syndrome (ORPHA:251019, occasional)
- HSPG2: 1p36 deletion syndrome (ORPHA:1606, frequent)
- KLF13: chromosome 15q13.3 microdeletion syndrome (OMIM:612001, 4/19)
- ERI1: spondyloepimetaphyseal dysplasia, Guo-Campeau type (OMIM:620663, 2/2); Hoxha-Aliu syndrome (OMIM:620662, 1/1)
- FGF16: syndactyly type 8 (OMIM:309630, 1/2)
- SMC1A: Cornelia de Lange syndrome (ORPHA:199, frequent)
- NUP85 (nucleoporin 85): Seckel syndrome (ORPHA:808, very frequent)
- PIGH: glycosylphosphatidylinositol biosynthesis defect 17 (OMIM:618010, 1/2)
- BAZ1B (bromodomain adjacent to zinc finger domain 1B): Williams syndrome (ORPHA:904, frequent)
- SMAD4: Myhre syndrome (OMIM:139210, 1/11)
- UBE3A: 15q11q13 microduplication syndrome (ORPHA:238446, frequent)
- ATP2B1: intellectual developmental disorder, autosomal dominant 66 (OMIM:619910, 1/12)
- BRD4 (bromodomain containing 4): Cornelia de Lange syndrome 6 (OMIM:620568, 2/2); Cornelia de Lange syndrome (ORPHA:199, frequent)
- WDR11: intellectual developmental disorder, autosomal recessive 78 (OMIM:620237, 1/6)
- CANT1: Desbuquois syndrome (ORPHA:1425, frequent)
- MYL11: arthrogryposis, distal, type 1C (OMIM:619110, 1/15)
- MECOM: Radio-ulnar synostosis-amegakaryocytic thrombocytopenia syndrome (ORPHA:71289, very frequent)
- MACROH2A1: Brachydactyly-elbow wrist dysplasia syndrome (ORPHA:1275, very frequent)
- PUF60: Intellectual disability-cardiac anomalies-short stature-joint laxity syndrome (ORPHA:508498, occasional); 8q24.3 microdeletion syndrome (ORPHA:508488, frequent)
- AMOTL1 (angiomotin like 1): craniofaciocardiohepatic syndrome (OMIM:621192, 1/1)
- NSMCE2: Seckel syndrome (ORPHA:808, very frequent)
- FRA10AC1: neurodevelopmental disorder with growth retardation, dysmorphic facies, and corpus callosum abnormalities (OMIM:620113, 2/5)
- REV3L (REV3 like, DNA directed polymerase zeta catalytic subunit): Moebius syndrome (ORPHA:570, occasional)
- CSGALNACT1: Desbuquois syndrome (ORPHA:1425, frequent)
- LTBP1: cutis laxa, autosomal recessive, type 2E (OMIM:619451, 7/8)
- DPF2: Coffin-Siris syndrome 7 (OMIM:618027, 3/8)
- RPL17: Diamond-Blackfan anemia 22 (OMIM:621262, 1/1)
- GeneID:105259599: Silver-Russell Syndrome 1 (OMIM:180860)
- XYLT1 (xylosyltransferase 1): Desbuquois syndrome (ORPHA:1425, frequent)
- CREBBP: Menke-Hennekam syndrome 1 (OMIM:618332, 6/24); Rubinstein-Taybi syndrome due to CREBBP mutations (OMIM:180849); Menke-Hennekam syndrome (ORPHA:592574, occasional)
- NRAS (NRAS proto-oncogene, GTPase): Noonan syndrome (ORPHA:648, occasional)
